GO term: peptidyl-serine phosphorylation
Species: Xenopus tropicalis
Database: Gene Ontology annotations
Description: The phosphorylation of peptidyl-serine to form peptidyl-O-phospho-L-serine.
Identifier: GO:0018105
Parent terms: is a protein phosphorylation
Aspect: biological process
Evidence codes: ISS sequence or structural similarity

Genes annotated directly (1):
- nlk.2 (nemo-like kinase, gene 2): acts upstream of or within, ISS
